GO0002262 myeloid cell homeostasis
Rattus norvegicus, miEAA, miRWalk GO mature

microRNAs (2):
rno-miR-221-3p, rno-miR-222-3p
